GO term: endoplasmic reticulum membrane fusion
Species: Macaca mulatta
Database: Gene Ontology annotations
Description: The joining of 2 or more lipid bilayer membranes that surround the endoplasmic reticulum.
Identifier: GO:0016320
Synonyms: ER membrane fusion
Parent terms: is a endoplasmic reticulum organization; is a endoplasmic reticulum membrane organization; is a organelle membrane fusion
Aspect: biological process
Evidence codes: IBA biological aspect of ancestor; IEA electronic annotation

Genes annotated directly (1):
- VCPIP1 (valosin containing protein interacting protein 1): involved in, IBA

Genes annotated directly: involved in, IEA (4):
ATL2, BNIP1, ATL3, ATL1
